Pathway: Synthesis of PC
Species: Rattus norvegicus
Database: Reactome, Enrichment Map gene sets
Identifier: 10185207
Note: members projected from human orthologs

Genes (26):
- Abhd3 (abhydrolase domain containing 3, phospholipase)
- Cept1 (choline/ethanolamine phosphotransferase 1)
- Chat (choline O-acetyltransferase)
- Chka (choline kinase alpha)
- Chkb (choline kinase beta)
- Chpt1 (choline phosphotransferase 1)
- Csnk2a1 (casein kinase 2 alpha 1)
- Csnk2a2 (casein kinase 2 alpha 2)
- Csnk2b (casein kinase 2 beta)
- Lpcat1 (lysophosphatidylcholine acyltransferase 1)
- Lpin1 (lipin 1)
- Lpin2 (lipin 2)
- Lpin3 (lipin 3)
- Mfsd2a (MFSD2 lysolipid transporter A, lysophospholipid)
- Pctp (phosphatidylcholine transfer protein)
- Pcyt1a (phosphate cytidylyltransferase 1A, choline)
- Pcyt1b (phosphate cytidylyltransferase 1B, choline)
- Pemt (phosphatidylethanolamine N-methyltransferase)
- Phospho1 (phosphoethanolamine/phosphocholine phosphatase 1)
- Slc44a1 (solute carrier family 44 member 1)
- Slc44a2 (solute carrier family 44 member 2)
- Slc44a3 (solute carrier family 44, member 3)
- Slc44a4 (solute carrier family 44, member 4)
- Slc44a5 (solute carrier family 44, member 5)
- Stard10 (StAR-related lipid transfer domain containing 10)
- Stard7 (StAR-related lipid transfer domain containing 7)
